Transcription factor: POU2F2 (POU class 2 homeobox 2)
Species: Homo sapiens
Database: ChEA3, ARCHS4 co-expression library
Content: the 300 genes whose expression follows the factor's most closely across public RNA-seq samples

Co-expressed genes (300):
CD37, STMN2, CD79A, MAP6, CSK, CELF5, BLK, CCDC88B, GPC2, MOB3A, CD22, GAP43, EVL, ARHGAP30, ELAVL3, FMNL1, CD19, PTPN6, AKNA, GMIP, PSD4, KIF21B, TFEB, CORO1A, PIK3CD,
WAS, ARHGEF1, LILRB1, TNFRSF1B, GDAP1L1, FGR, CLCA3P, FCRLA, LAPTM5, UNCX, CIITA, STAT6, SMAP2, LIMD2, NLRP1, ARHGAP45, STK10, CARMIL2, MAP1B, ALOX5, HCLS1, MYO1G, MS4A1, DLGAP4, FGD2,
ABCA7, HVCN1, ARRB2, CARD11, DOK3, LILRB2, PLEKHO1, GRK2, LYN, PPP1R18, KIF5C, CELF4, IL4R, GNAI2, LILRA1, GPSM3, P2RX5, HCK, INA, ARHGAP4, WIPF1, LCP1, NIBAN3, BASP1, PLCB2,
FNBP1, FCRL1, RASGRP2, CD180, WDFY4, PARVG, LSP1, CFP, STMN4, CNIH2, MPEG1, RAC2, CD79B, DOCK2, CYTH4, NCF1C, SIPA1, SPI1, CYTH1, PAX5, IRF5, SPIB, MICAL1, CLEC17A, SH3BP2,
FCN1, ANKRD13D, ITGB2, UBALD2, TMC8, RIN3, SYK, LILRA6, MYO9B, RASGRP4, EVI2B, IGHM, APBB1IP, TUBA1A, FCRL2, TBCAP3, SH3BP1, LRRC25, NCF1, FCMR, PTK2B, MYO1F, CTSS, TMSB10, RASAL3,
NAPSB, RAPGEF1, ARAP1, SAP25, FAM78A, SLC12A9, ARHGAP27, ZMIZ2, RFTN1, DTX1, TBC1D27P, FCHO1, NFAM1, CCDC69, ONECUT1, TMEM121B, NAGK, KIAA0408, DOCK8, TYK2, SASH3, INPP5D, RASSF2, PTAFR, C5AR1,
NCF1B, MAP4K1, PILRA, KLF2, LILRA2, LGALS9, ACAP1, PRKCD, TNFRSF13B, DENND1C, ADCY7, ADGRE5, ATG16L2, TBC1D10C, CD53, SCIMP, ADAM8, IKZF1, TMC6, VASP, HLA-DQA1, H3-3A, TCIRG1, LILRB3, ZFHX2,
ITGAL, ADA2, NCKAP1L, DPEP2, EFHD2, FGD3, BTK, ATP2A3, NFKB2, LILRA5, HLA-B, RCSD1, ORAI2, KLF13, VAV1, IQSEC1, SEMA4D, NCAM1, RUBCNL, NCF2, THEMIS2, MIDN, TNFRSF14, TGFB1, LRCH4,
FRAT1, ARHGAP25, NBEAL2, HLA-A, CD72, SIGLEC14, IL17RA, MEX3A, ICAM3, ZDHHC18, LST1, SLC43A2, CCDC88C, APC2, EHBP1L1, SIRPB2, DENND4B, FCER2, IL10RA, MEFV, RHOG, LFNG, PPP1R9B, CD48, ZC3H12D,
TNFRSF13C, RASSF5, GRB2, OSCAR, GRK6, CLEC7A, ABTB1, CYB561A3, LILRA3, HLA-DOA, PRKD2, PRAM1, NADK, SOBP, HLA-DQB1, SIGLEC10, SP140, MAB21L3, TTC3, FCRL3, HLA-DMB, EHD1, TYROBP, SYT5, FERMT3,
TLR9, HLA-DOB, MAB21L2, NCF4, HLA-E, DENND3, ABHD17A, SHKBP1, TLR8, ITGAX, PTMAP5, PHF21B, CYBA, NAIP, CCNI, R3HDM4, COTL1, RIPOR2, IRAG2, POU2AF1, FBRS, CELF6, FCGR3A, ISLR2, MARCHF1,
KDM4B, SSH2, P2RY13, NLRC3, ADGRE2, SIRPB1, DBNL, TYMP, TJP1, LCP2, CARMIL3, STK3, MX2, IL16, GLT1D1, CTNNA1, LAT2, FCRL5, BCL2, MTCO2P2, DOCK1, RNF44, PLEKHA2, RGS19, ETS1
